# lipid biosynthetic process

Organism: Escherichia coli K-12
Source: Gene Ontology annotations
Aspect: biological process
Evidence codes: IBA biological aspect of ancestor; IDA direct assay; IEA electronic annotation; IMP mutant phenotype

The chemical reactions and pathways resulting in the formation of lipids, compounds soluble in an organic solvent but not, or sparingly, in an aqueous solvent.

Genes annotated directly (7):
- acpP (acyl carrier protein): acts upstream of or within, IMP PMID:16352845
- cfa (cyclopropane fatty acyl phospholipid synthase): involved in, IEA; IBA
- dgkA (diacylglycerol kinase): involved in, IEA
- fabG (3-oxoacyl-): acts upstream of or within, IMP PMID:14996818
- fabI (enoyl-): acts upstream of or within, IMP PMID:2687243; IDA PMID:8119879
- lpxA (acyl-): involved in, IEA
- ygcU (putative FAD-containing dehydrogenase): involved in, IEA

Further genes annotated to more specific terms (120):
- opgE (phosphoethanolamine transferase OpgE)
- fadD (long-chain-fatty-acid--CoA ligase)
- ackA (acetate kinase)
- waaF (ADP-heptose--LPS heptosyltransferase 2)
- arnT (lipid IVA 4-amino-4-deoxy-L-arabinosyltransferase)
- rfbB (dTDP-glucose 4,6-dehydratase 1)
- lpxD (UDP-3-O-(3-hydroxymyristoyl)glucosamine N-acyltransferase)
- kdsD (D-arabinose 5-phosphate isomerase KdsD)
- rffH (glucose-1-phosphate thymidylyltransferase 2)
- wzxC (colanic acid repeat unit flippase)
- ispH (4-hydroxy-3-methylbut-2-enyl diphosphate reductase)
- fabR (DNA-binding transcriptional repressor FabR)
- wzzB (O-antigen co-polymerase)
- dxs (1-deoxy-D-xylulose-5-phosphate synthase)
- fabA (beta-hydroxyacyl-acyl carrier protein dehydratase/isomerase)
- waaP (lipopolysaccharide core heptose (I) kinase)
- ispG ((E)-4-hydroxy-3-methylbut-2-enyl-diphosphate synthase (flavodoxin))
- lpxC (UDP-3-O-acyl-N-acetylglucosamine deacetylase)
- wbbK (putative glycosyltransferase WbbK)
- kdsC (3-deoxy-D-manno-octulosonate 8-phosphate phosphatase KdsC)
- plsC (1-acylglycerol-3-phosphate O-acyltransferase PlsC)
- rfbC (dTDP-4-dehydrorhamnose 3,5-epimerase)
- pagP (Lipid A palmitoyltransferase)
- cdsA (CDP-diglyceride synthetase)
- lpxH (UDP-2,3-diacylglucosamine diphosphatase)
- glf (UDP-galactopyranose mutase)
- waaL (O-antigen ligase)
- gnsB (protein GnsB)
- galF (UTP:glucose-1-phosphate uridylyltransferase, low activity)
- arnF (undecaprenyl-phosphate-alpha-L-Ara4N flippase - ArnF subunit)
- waaS (lipopolysaccharide core biosynthesis protein WaaS)
- lpxP (palmitoleoyl acyltransferase)
- kdsA (3-deoxy-D-manno-octulosonate 8-phosphate synthase)
- yqeF (putative acyltransferase)
- wbbJ (putative lipopolysaccharide biosynthesis O-acetyl transferase WbbJ)
- acpS (holo-)
- accC (biotin carboxylase)
- plsX (putative phosphate acyltransferase)
- fabB (3-oxoacyl-)
- pgpB (phosphatidylglycerophosphatase B)
- rfbX (polyisoprenol-linked O16-antigen repeat unit flippase)
- ynjF (CDP-alcohol phosphatidyltransferase domain-containing protein YnjF)
- accD (acetyl-CoA carboxyltransferase subunit beta)
- lpxB (lipid A disaccharide synthase)
- gutQ (D-arabinose 5-phosphate isomerase GutQ)
- waaO (UDP-D-glucose:(glucosyl)LPS alpha-1,3-glucosyltransferase)
- accA (acetyl-CoA carboxyltransferase subunit alpha)
- ispF (2-C-methyl-D-erythritol 2,4-cyclodiphosphate synthase)
- waaG (lipopolysaccharide glucosyltransferase I)
- kdsB (3-deoxy-manno-octulosonate cytidylyltransferase)
- plsY (putative glycerol-3-phosphate acyltransferase)
- yegS (lipid kinase YegS)
- arnE (undecaprenyl-phosphate-alpha-L-Ara4N flippase - ArnE subunit)
- wecA (UDP-N-acetylglucosamine--undecaprenyl-phosphate N-acetylglucosaminephosphotransferase)
- dxr (1-deoxy-D-xylulose 5-phosphate reductoisomerase)
- pssA (phosphatidylserine synthase)
- ispE (4-(cytidine 5'-diphospho)-2-C-methyl-D-erythritol kinase)
- rfaD (ADP-L-glycero-D-mannoheptose 6-epimerase)
- rfbD (dTDP-4-dehydrorhamnose reductase)
- pgpA (phosphatidylglycerophosphatase A)
- waaA (KDO transferase)
- lpxL (lauroyl acyltransferase)
- yaeI (phosphodiesterase YaeI)
- acpT (holo-)
- lpxK (tetraacyldisaccharide 4'-kinase)
- fabH (3-oxoacyl-)
- waaZ (lipopolysaccharide core biosynthesis protein WaaZ)
- eptA (phosphoethanolamine transferase EptA)
- gmhA (D-sedoheptulose 7-phosphate isomerase)
- idi (isopentenyl-diphosphate Delta-isomerase)
- clsB (cardiolipin synthase B)
- glmU (fused N-acetylglucosamine-1-phosphate uridyltransferase and glucosamine-1-phosphate acetyltransferase)
- aas (fused 2-acylglycerophospho-ethanolamine acyltransferase/acyl-acyl carrier protein synthetase)
- yhbX (putative hydrolase YhbX)
- plsB (glycerol-3-phosphate 1-O-acyltransferase)
- lipB (lipoyl(octanoyl) transferase)
- ugd (UDP-glucose 6-dehydrogenase)
- arnC (undecaprenyl-phosphate 4-deoxy-4-formamido-L-arabinose transferase)
- rfbA (glucose-1-phosphate thymidylyltransferase 1)
- fabZ (3-hydroxy-acyl-)
- gpsA (glycerol-3-phosphate dehydrogenase)
- lpxM (Lipid A biosynthesis myristoyltransferase)
- gmhB (D-glycero-beta-D-manno-heptose-1,7-bisphosphate 7-phosphatase)
- elbB (low activity glyoxalase ElbB)
- gnsA (putative phosphatidylethanolamine synthesis regulator GnsA)
- ispD (2-C-methyl-D-erythritol 4-phosphate cytidylyltransferase)
- waaC (ADP-heptose:LPS heptosyltransferase 1)
- fabF (3-oxoacyl-)
- acpH (acyl carrier protein phosphodiesterase)
- eptB (phosphoethanolamine transferase EptB)
- pgsA (CDP-diacylglycerol--glycerol-3-phosphate 3-phosphatidyltransferase)
- wcaA (UDP-glucuronate:2-O-Ac-beta-D-Gal-(1->3)-alpha-L-Fuc-(1->4)-2/3-O-Ac-alpha-L-Fuc-(1->3)-beta-D-Glc-PP-Und beta-(1,3)-glucuronosyltransferase)
- accB (biotin carboxyl carrier protein)
- ispA (geranyl diphosphate/farnesyl diphosphate synthase)
- lpxT (lipid A-core phosphotransferase)
- hldE (fused heptose 7-phosphate kinase/heptose 1-phosphate adenyltransferase)
- waaJ (UDP-glucose:(glucosyl)LPS alpha-1,2-glucosyltransferase)
- MadA
- wbbI (beta-1,6-galactofuranosyltransferase WbbI)
- ydiO (putative acyl-CoA dehydrogenase YdiO)
- ispB (all-trans-octaprenyl-diphosphate synthase)
- arnA (fused UDP-4-amino-4-deoxy-L-arabinose formyltransferase/UDP-glucuronate dehydrogenase)
- clsA (cardiolipin synthase A)
- waaY (lipopolysaccharide core heptose (II) kinase)
- arnD (putative 4-deoxy-4-formamido-L-arabinose-phosphoundecaprenol deformylase ArnD)
- psd (phosphatidylserine decarboxylase proenzyme)
- clsC (cardiolipin synthase C)
- ispU (ditrans,polycis-undecaprenyl-diphosphate synthase)
- arnB (UDP-4-amino-4-deoxy-L-arabinose aminotransferase)
- fabD
- lipA (lipoyl synthase)
- waaQ (lipopolysaccharide core heptosyltransferase 3)
- pgpC (phosphatidylglycerophosphatase C)
- eptC (phosphoethanolamine transferase EptC)
- ynbA (CDP-alcohol phosphatidyltransferase domain-containing protein YnbA)
- waaB (UDP-D-galactose:(glucosyl)lipopolysaccharide-1,6-D-galactosyltransferase)
- waaU (putative ADP-heptose:LPS heptosyltransferase 4)
- cdh (CDP-diacylglycerol diphosphatase)
- galU (UTP--glucose-1-phosphate uridylyltransferase)
- rffG (dTDP-glucose 4,6-dehydratase 2)

Identifier: GO:0008610
Synonyms: lipid anabolism; lipid biosynthesis; lipid formation; lipid synthesis; lipogenesis
Parent terms: is a lipid metabolic process; is a biosynthetic process
Child terms with annotated genes: fatty acid biosynthetic process (24); isoprenoid biosynthetic process (14); phospholipid biosynthetic process (54); lipopolysaccharide biosynthetic process (58); glycolipid biosynthetic process (22); glycerolipid biosynthetic process (15); fatty acid derivative biosynthetic process (6)
